Organism: Homo sapiens
Source: singleCellBase
Tissue: Temporal cortex

Markers, PMID 33028830 (9):
TLL1, MME, ADGRL4, ARHGAP15, RORB, TPBG, SCHLAP1, COBLL1, PLCH1

Markers, PMID 33028830 (8):
- COBLL1 (cordon-bleu WH2 repeat protein like 1)
- GABRG1 (gamma-aminobutyric acid type A receptor subunit gamma1)
- MET (MET proto-oncogene, receptor tyrosine kinase)
- MME (membrane metalloendopeptidase)
- PLCH1 (phospholipase C eta 1)
- RORB (RAR related orphan receptor B)
- SCHLAP1 (SWI/SNF complex antagonist associated with prostate cancer 1)
- TPBG (trophoblast glycoprotein)

Markers, PMID 33028830 (6):
- COBLL1 (cordon-bleu WH2 repeat protein like 1)
- COL22A1 (collagen type XXII alpha 1 chain)
- MME (membrane metalloendopeptidase)
- PLCH1 (phospholipase C eta 1)
- RORB (RAR related orphan receptor B)
- SCHLAP1 (SWI/SNF complex antagonist associated with prostate cancer 1)

Cell type: L4_rorb, Temporal cortex
Subtypes: L4_Rorb_Arhgap15; L4_Rorb_Met; L4_Rorb_Mme
Papers: Identification of epilepsy-associated neuronal subtypes and gene expression underlying epileptogenesis
